rods
Homo sapiens, Harmonizome dataset GeneRIF Biological Term Annotations

Set type: biological term
Association: gene-biological term associations from literature-supported statements describing functions of genes
Measurement: association by literature curation

Genes (17):
ABCA4, ACTA1, APP, ATXN7, CFL1, CNTF, CTPS1, GUCY2D, IMPDH2, NR2E3, OPN4, PDE6C, PROM1, RDH8, RHO, TLR4, TRPM1
